Organism: Homo sapiens
Source: ChEA3, Enrichr query co-occurrence library
Content: the 300 genes that most often appear with the factor in gene lists submitted for enrichment analysis

Co-occurring genes (299):
EGR1, PRAME, CPA4, GDF15, AURKB, LRIG1, CXCL10, ZNF280B, PMEL, SMIM29, FGFR1, SLC2A3, HOOK2, DKK1, IER3, SERPINB8, PTP4A3, CCN2, LOXL2, CXCL8, FZD9, CHEK2, FOS, PGF, VSIG2,
HYAL1, DLEC1, IFI27, DDR2, MMP1, CYP1A1, GPRC5A, PXDN, POLR2D, PLPPR3, NEURL1, OASL, ANKRD1, IL32, TIMP3, ARHGAP42, MELTF, CLGN, FADS1, PMAIP1, PAEP, RGS2, PRKCSH, VGF, CCL2,
ABCB1, C3, EFNA2, MOCOS, SLC7A8, CDH19, CSTB, CXCR4, NCOA3, SGK1, COL5A2, TXNIP, CXXC1, DUSP5, LAMB3, CCN1, CDKN1C, MYC, FOSL1, GPNMB, BHLHE40, SERPINE1, REXO2, PTPRH, GNPDA1,
PBK, SERPINB2, SNAI1, POPDC1, C1QTNF1, PLAU, SOAT2, CDKN1A, COLEC11, ASPM, TFPI2, TNNI3, LGALSL, DPYSL2, RNF182, BAMBI, ATF3, CRABP2, TMEM158, PITRM1, SPARC, DLGAP5, S100A2, KIF14, SEMA3A,
H19, PCDHB16, KIF15, AHNAK2, FLNC, SYNE3, CYP21A2, KIF5C, MRTFA, SLC7A11, NOL6, CLSPN, PPARG, ADM, CITED2, DDIT4, SORBS1, NR4A3, CDC20, CDA, IFITM1, NRG1, SOCS1, IFIT1, INA,
GYG2, POLR1B, NRIP3, CORO1A, FANCA, TGFB2, THBS1, AQP3, HMOX1, TTK, L1CAM, NAV3, BIK, ABCC2, KCNMB3, CA2, AKAP12, FYN, GREB1, NRCAM, CDC45, NGFR, CADPS2, ABCG2, SYTL2,
FOSB, PRSS23, OSER1, GAL, MYBL2, CENPE, HOOK1, PCDH7, GJA1, HMGA2, SLC16A6, KCTD11, KCNN2, APOBEC3B, HEY1, H2BC21, TENT5C, KLF4, ID3, CXCL11, CCND2, ARRDC4, BIRC3, BMP4, SNAI2,
ANGPTL4, SEMA6A, LIPG, MICA, AKR1C3, IFI6, FES, BTG2, SCG2, CPNE1, SEMA3C, AKR1B10, DYSF, CCND1, STRA6, KCNH4, TNFAIP3, MYB, IGFBP3, BIRC5, F2R, PLK2, PLXNA1, METAP2, NES,
NPPC, IFIH1, NOSTRIN, HECA, ID1, JUN, MET, POLR1G, MMP10, POPDC3, UPP1, NEFL, STC1, IGFBP6, SATB1, F3, SERPINI1, TGM2, ASNS, KLRC3, GPR19, SERTAD1, TMEM100, CAVIN1, TUBB2A,
CPOX, DUSP12, SERPINF1, GADD45B, SACK1D, PDE4DIP, PLK4, PROM1, RYR1, BST2, ICAM1, IL18, SLC38A1, CDK1, LGALS12, VCAN, HSPA1A, S100P, TNFSF9, HHAT, DCLK1, CCNA1, ADAM12, EFNB2, INPP4B,
PLAT, ETS1, PLXNC1, SOX4, YPEL1, IFIT3, RAC2, CCL20, CHAC1, PCLO, PPARGC1A, EMP1, APOE, CHRNA5, TMSB15A, TMTC2, TUBB2B, PLAAT4, H2BC5, SGK3, STAT1, GAD1, CDCA7, S100A4, ANK2,
DDIT4L, OAS3, PCDHGA5, MYO7A, TRPM2, COL1A1, H2BC12, ENPP2, HAS2, ABAT, CTDSP2, DHX15, NLGN1, HSPA4L, TNC, CACNA1A, TRIML2, STC2, TOP2A, JUP, DHRS2, TRIB1, NDRG1, CDH2

Transcription factor: ZNF280A (zinc finger protein 280A)
